Organism: Rattus norvegicus
Source: Gene Ontology annotations
Aspect: biological process
Evidence codes: IEA electronic annotation; ISO sequence orthology; ISS sequence or structural similarity

Genes annotated directly (5):
- Enpp1 (ectonucleotide pyrophosphatase/phosphodiesterase 1): involved in, ISO
- Ext1 (exostosin glycosyltransferase 1): acts upstream of or within, ISO
- Gas6 (growth arrest specific 6): involved in, ISS; IEA; ISO
- Jam2 (junctional adhesion molecule 2): involved in, IEA; ISO
- Jam3 (junctional adhesion molecule 3): involved in, ISO

GO term: hematopoietic stem cell migration to bone marrow
The orderly movement of a hematopoietic stem cell into the bone marrow, and its subsequent positioning within defined functional compartments in that microenvironment. A hematopoietic stem cell is a cell from which all cells of the lymphoid and myeloid lineages develop, including blood cells and cells of the immune system.
Identifier: GO:0097241
Synonyms: hemopoietic stem cell migration to bone marrow
Parent terms: is a hematopoietic stem cell migration
